Gene set: Phloretin
Species: Homo sapiens
Database: Harmonizome dataset CTD Gene-Chemical Interactions
Description: A member of the class of dihydrochalcones that is dihydrochalcone substituted by hydroxy groups at positions 4, 2', 4' and 6'. (Chemical Entities of Biological Interest Ontology, CHEBI_17276)
Link: http://ctdbase.org/detail.go?type=chem&acc=D010693
Set type: chemical
Association: gene-chemical associations by manual literature curation
Measurement: association by literature curation

Genes (30):
SLC2A9 LTF ESR2 IFNG IL1RN CFTR IL10 AFP SHBG SLC9A1 ESR1 SLC14A2 SLC14A1 CYP1A1 IL1A INS SLC9B2 CCL5 UGT1A8 SLC16A1 UGT1A7 IL1B IL6 GSK3B SLC2A1
CSF3 CCL2 UGT1A10 AQP9 SLC2A2
